Organism: Canis lupus familiaris
Source: Gene Ontology annotations
Aspect: biological process
Evidence codes: IEA electronic annotation

Genes annotated directly (1):
- MT-CO3: involved in, IEA

Further genes annotated to more specific terms (78):
COX4I2, LOC119868178, COX7A2L, A0A8I3PXU1, COX5A, CYTB, UQCC3, A0A8I3NVJ4, NDUFB3, NDUFB9, LOC102153059, NDUFS6, SDHC, LOC100683076, COX4I1, NDUFV1, A0A8I3PRV7, A0A8I3P4W9, NDUFB6, UQCRH, A0A8I3RTM4, A0A8I3NPM4, A0A8I3Q2Z9, NDUFA10, A0A8I3NWB8,
COX6A2, A0A8I3N418, A0A8I3MTJ4, A0A8I3P0U7, A0A8I3Q4K5, A0A8I3PEL8, MT-CO1, ND2, NDUFS8, SDHD, UQCRQ, SDHAF2, NDUFA8, COX7A1, ND1, LOC119863903, A0A8I3Q7X5, COX7A2, F1PKU9, NDUFB2, NDUFAF1, CYCS, LOC102155410, A0A8I3PDM7, LOC100684842,
A0A8I3PSZ0, LOC119876114, LOC106558390, NDUFS7, NDUFS1, NDUFA11, NDUFB8, ND5, ND6, LOC119866674, ND4, A0A8I3P4I3, LOC477508, UQCRFS1, NDUFV2, SDHA, A0A8I3MLJ4, NDUFS2, NDUFA7, COX5B, LOC100684983, COX7B2, A0A8I3PI57, ND3, NDUFC2,
LOC102151754, A0A8I3NMT8, UQCR11

GO term: aerobic electron transport chain
A process in which a series of electron carriers operate together to transfer electrons from donors such as NADH and FADH2 to oxygen to generate a transmembrane electrochemical gradient.
Identifier: GO:0019646
Parent terms: is a aerobic respiration; is a respiratory electron transport chain; part of oxidative phosphorylation
Child terms with annotated genes: mitochondrial electron transport, NADH to ubiquinone (27); mitochondrial electron transport, succinate to ubiquinone (4); mitochondrial electron transport, ubiquinol to cytochrome c (8); mitochondrial electron transport, cytochrome c to oxygen (42)
